Gene set: TRANSCRIPTION REGULATORS AND CHROMATIN REMODELERS
Species: Homo sapiens
Database: Enrichr library CM4AI U2OS Protein Localization Assemblies
Set type: subunits of a protein complex or assembly
Resource: https://cm4ai.org/

Genes (40):
- BRD7 (bromodomain containing 7)
- CDCA7 (cell division cycle associated 7)
- DPF2 (double PHD fingers 2)
- PBRM1 (polybromo 1)
- SMARCA4 (SWI/SNF related BAF chromatin remodeling complex subunit ATPase 4)
- ARID1B (AT-rich interaction domain 1B)
- BICRAL (BICRA like chromatin remodeling complex associated protein)
- SMARCC2 (SWI/SNF related BAF chromatin remodeling complex subunit C2)
- SMARCD3 (SWI/SNF related BAF chromatin remodeling complex subunit D3)
- ARID2 (AT-rich interaction domain 2)
- SMARCD1 (SWI/SNF related BAF chromatin remodeling complex subunit D1)
- DPF1 (double PHD fingers 1)
- PDIK1L (PDLIM1 interacting kinase 1 like)
- SS18L1 (SS18L1 subunit of BAF chromatin remodeling complex)
- SMARCB1 (SWI/SNF related BAF chromatin remodeling complex subunit B1)
- SMARCE1 (SWI/SNF related BAF chromatin remodeling complex subunit E1)
- BCL7C (BAF chromatin remodeling complex subunit BCL7C)
- BICRA (BRD4 interacting chromatin remodeling complex associated protein)
- ACTL6A (actin like 6A)
- KPNA1 (karyopherin subunit alpha 1)
- CTDSPL2 (CTD small phosphatase like 2)
- TAF4 (TATA-box binding protein associated factor 4)
- BCL7A (BAF chromatin remodeling complex subunit BCL7A)
- BCL7B (BAF chromatin remodeling complex subunit BCL7B)
- NUP50 (nucleoporin 50)
- KPNA6 (karyopherin subunit alpha 6)
- TAF5 (TATA-box binding protein associated factor 5)
- SMARCC1 (SWI/SNF related BAF chromatin remodeling complex subunit C1)
- TAF3 (TATA-box binding protein associated factor 3)
- KPNA2 (karyopherin subunit alpha 2)
- TAF7L (TATA-box binding protein associated factor 7 like)
- SMARCD2 (SWI/SNF related BAF chromatin remodeling complex subunit D2)
- UBA3 (ubiquitin like modifier activating enzyme 3)
- RNMT (RNA guanine-7 methyltransferase)
- SRCAP (Snf2 related CREBBP activator protein)
- KPNA5 (karyopherin subunit alpha 5)
- ARID1A (AT-rich interaction domain 1A)
- SMARCA2 (SWI/SNF related BAF chromatin remodeling complex subunit ATPase 2)
- TAF1 (TATA-box binding protein associated factor 1)
- BRD9 (bromodomain containing 9)
